Organism: Homo sapiens
Source: MSigDB 2026.2.Hs, Human Phenotype Ontology

Members (9):
AKT1, CYB5A, CYP17A1, CYP19A1, ESR1, FSHR, POR, PTEN, STK11

Set: HP_ENLARGED_POLYCYSTIC_OVARIES
Enlarged polycystic ovaries
Exact source: HP:0008675
